Gene set: unclassified
Species: Homo sapiens
Database: Harmonizome dataset GeneRIF Biological Term Annotations
Set type: biological term
Association: gene-biological term associations from literature-supported statements describing functions of genes
Measurement: association by literature curation

Genes (22):
ANO5, BRCA1, BRCA2, CACNA1A, JAK2, MLH1, MLH3, MSH2, MUC5B, MVK, OFD1, PIP, PRDM1, PRMT5, SCGB2A2, SCN8A, SFN, SOX10, SPRED1, TCL1A, UROD, WDR35
